Organism: Homo sapiens
Source: Harmonizome dataset GeneRIF Biological Term Annotations
Set type: biological term
Association: gene-biological term associations from literature-supported statements describing functions of genes
Measurement: association by literature curation

Genes (13):
HIF1A, MMP14, ACO1, NOS3, MAPT, PCNA, NR1I2, PRKCA, ELAVL4, NOS2, NOS1, RAC1, PPP1R14A

Gene set: phosphomimetic
